AKT1 (AKT serine/threonine kinase 1) (part 1 of 2)
Homo sapiens, KEA3, STRING library

Content: functional partners from STRING

Associated proteins (6448):
NRP2, CA12, NOTCH3, ARPC1A, SRRT, ANKFY1, MMP24, GSK3A, AMELX, PIWIL4, RPS18, ETS1, RAB11B, NUPR1, TTC4, CSF2RB, NFE2, TCF7L1, NRP1, ACSL5, EBAG9, NEO1, CDKN3, PDIK1L, TCL1A,
RHOBTB1, SCN10A, MMP20, PIK3C3, CYP11A1, SPAG9, LATS2, SMARCA1, LDHB, XBP1, HTRA2, CAMK1G, PARVB, GYPC, ZIC4, SULT2A1, VAV3, P2RY4, ATG5, FOXN3, VTN, ACSS1, RGS3, SHARPIN, GRIA4,
H3-7, ERBIN, DLX1, NGF, NCKIPSD, ESRP1, MDM2, RREB1, CMKLR2, TUBA1A, DDB1, DNAJA1, ARHGAP31, VIL1, FOXH1, NME1, VANGL2, REST, PIP5K1C, RBM15, SLA2, FLRT3, RRS1, GATA5, ZNF692,
IKBKG, SOX21, NTRK3, WNT10A, VWF, VASH1, PHB2, CETN3, YBX1, TGFB3, PSMC4, CFI, ABCB4, PF4, RND2, BACE1, SRSF5, VHL, CYP2C18, BCL2L1, WDFY2, KAT8, ETV3, NR2C2, CAMK2B,
ACE, ABHD5, SRPK1, HAL, PNMT, TYR, FGF8, NCR1, PKD1, COX11, CNN2, PTH, GPX3, NPC1L1, NMUR2, PRX, KHDRBS3, OLIG1, ERVW-1, KIF7, TNFSF8, GAB3, CPNE3, RRAS2, ELOVL5,
PUM2, PREX2, SAE1, FOSL1, ATCAY, ENO1, RGS6, APP, CDK12, BCKDHA, IRF3, SEMA3A, TPTE, HSPB7, H2AZ2, CETP, CNKSR2, NACC1, KIF11, IGHMBP2, EPRS1, KCNIP2, PDLIM1, GNAZ, ARL17B,
ESR2, CUL5, HMGB1, PARD3B, PRAC1, NGFR, DNMT1, GULP1, RHOU, NES, TGFBI, EMX1, SLC17A7, GNG5, LRRK2, ATP4A, SPRY3, RGS20, PLA2G2A, EDEM1, CD36, LMO1, TNFAIP6, LGALS3, CLDN11,
HBP1, ST6GALNAC2, LDLR, ZSCAN1, TEAD4, MT3, APOBEC3G, TLX1, PARD3, RAB1A, RAB11FIP5, SQSTM1, BCOR, SRRM1, RASSF5, CCNB3, BCL2L12, MAF, BICRA, PPFIBP2, MAEA, FAM110C, KPNA1, TUBA3C, GNG10,
GEMIN4, VASP, STAT6, PCNT, TSPAN14, ILF3, EGLN3, CAGE1, RPLP0, SMUG1, NFE2L2, REM2, RTCA, AMH, CNP, SLC29A3, CARM1, CAPNS1, DAXX, UBE2J1, MST1R, TBX3, BTBD10, PPP2CB, SLC16A1,
H6PD, TAF1L, NCSTN, DEFB1, CLDN2, VCL, MAFB, ADORA2A, PIK3R1, SOX9, PFKL, TREM2, THBD, ITGAE, ANXA8, EIF4G1, TFF1, CDC6, RASAL1, ALDH2, FKBP3, MTMR14, PEA15, IGF2BP2, DUSP26,
MYH9, AKT2, MRPL49, OSCAR, CIDEC, CYB5R3, ASPG, CTSL, SGCD, TGOLN2, ALYREF, SP7, SMPD1, RNF111, UBD, IDH1, XRCC4, CTNNB1, RHOA, PSMA1, CA6, CFL1, SLC38A3, MAVS, GRP,
DUSP7, RPS13, ARL10, STYXL2, XRCC3, KDM4A, OSM, CDK6, RAB2A, FZD10, PPEF2, RGS5, TXNDC5, IRGM, OMD, ID4, PAX5, PDE3A, CAMKK2, RPS6, PRDX2, ADAMTS4, NRARP, PTPRQ, CYFIP2,
KIR2DL3, MAPK3, FAAH, PTPRZ1, ATP12A, MAPKAP1, GUCY2F, CLEC1B, DRD1, S100A4, EPS15, DEPDC5, SERPINE2, ACTB, CYP27B1, GRM1, CDKN2B, HDC, DCD, CNOT6L, MX1, NCK1, ANGPT4, KMT2A, SLC34A1,
NME8, SRR, DIO3, IGFALS, FTH1, CD44, FZD3, LPL, RBP1, PRKCD, FBXO32, NFYA, SOS1, WNT6, CYGB, CISH, LAMC1, NSD2, RAB27B, CIDEB, CSF2, FYN, MEFV, UCHL5, NEDD4,
CCL18, MYD88, MAGI1, EDAR, PLXNB3, BMP8A, BLVRA, MLH1, KIR2DL4, NLRP12, COL4A1, PRKAG3, PTPRB, TCERG1, PPP2R3C, ABCG1, KCNK2, LCK, RPS3A, CA5B, HFE, CHRNA3, MAP2K2, PYCR1, DUSP13B,
ACAA1, SLC2A11, BST2, ANKRD54, AKAP9, MGMT, IL1RN, FXYD1, HDAC10, PAX1, KLF14, CCND3, SYN2, BABAM1, PBX3, ECT2, CDS2, CCNL2, CERK, RHOH, SWAP70, SLC5A5, CRP, ITGB3, TOX4,
IWS1, TAF1C, UAP1, ASCL1, RAB20, MAFA, TSSK6, SLC27A4, CDC25B, POLD1, ODC1, SYNM, MAP3K7, PSMD5, FGF17, NRTN, EIF4EBP2, PAK3, PIAS4, DVL3, CNKSR1, SLC1A5, ARHGAP12, TMBIM6, DMC1,
CXCL16, PLCZ1, PTPRS, TRIM21, PPIG, PSEN1, ORAI3, CAPN11, RBCK1, ADRA1D, AZGP1, PRDX5, MZF1, LDHA, SH2D3C, PLEKHA2, F12, KRT10, FGF21, OTX2, RNF8, SUZ12, AP1B1, PABPN1, DUSP5,
TOPBP1, VDAC2, NPTN, BPTF, AGTR2, PATJ, RYR1, AQP2, CA8, NDRG2, HYOU1, IFNGR2, BCAT2, MBP, PIN4, KIF2C, RHOG, ARHGEF4, CDKN2A, EMCN, NPPA, DMBT1, INPP4A, TBXAS1, H2BC9,
SLC10A1, PHF20, EGFL7, BCL2A1, BCS1L, ADAM9, DUSP19, HAAO, CRH, POFUT1, PPP3CC, TNFSF11, NOBOX, GOLGA2, PTPN3, GJA5, SHC4, PTPN23, PLAGL2, SLC17A6, TRAT1, BCL9, MIF, NQO2, BCL2L2,
ABCC6, AGO1, EIF4E, PPY, MGAT3, KAT6B, EFEMP1, FIP1L1, SCN9A, PIK3C2G, ANKRD6, TES, PIK3C2B, OTUB1, CSH1, MAGEC2, TLE5, NPRL2, RGS19, TICAM2, NOSIP, CDC42EP3, STC1, YWHAH, FNIP2,
GAB4, WNT16, AFAP1, ARL3, FRK, PDCL3, GRK6, BGLAP, RBPMS, NELFCD, PALS2, AOX1, MGAM, LRRC8A, TNIP2, CYP1A2, ALLC, FABP3, SLC30A1, SOCS6, NECTIN2, BCR, SVIL, PLSCR1, MAPK1,
PARP2, CLK4, MKNK1, TCOF1, NEK2, CITED4, CACNA1H, DERL3, DOK3, WWTR1, PARL, ERBB3, SACK1A, PDK2, CDK8, SUN2, KLF15, ATP5PF, MLST8, LRRC4, KLK6, SMAD6, BMP8B, SDK2, DRD2,
PDGFRA, SLC1A4, BAIAP2L1, GZMB, POLL, TRIP6, HDAC1, IRS2, HIPK2, ZDHHC18, STYK1, RAB3D, CLIP4, FLT3LG, FLII, HSF4, SERPINB6, DNAJB7, IGF2R, HSPB6, SOS2, MOGS, HSPB8, IL13RA1, HSPA13,
ARC, SESN2, CERS2, SLAMF1, CLTC, CXCL6, NKX2-5, CACNA2D1, IKZF1, CDK10, SLC16A4, XPO5, FASN, ARPC3, NUCB1, MTAP, IRF5, SMYD3, LYVE1, KLKB1, INSIG2, BMERB1, ARID1A, HDAC7, ITGA9,
CD160, ARL5A, STK17A, ARF5, SHC1, HEY1, PTPA, H4C12, BRK1, MYO18B, SOX7, RAPGEF3, JMJD6, MYO9A, SLC27A3, IL20RB, UBE2T, OSTF1, UBE2D4, NUDT9, CHL1, TNK2, PZP, TSHB, PTX3,
AQP3, ARL5C, CDK20, MSH3, GSTM1, PROX1, LMNA, AIM2, ETV4, RGS11, MT-CO1, DNAJC3, UBE2W, SAT1, PTPN21, SP3, HCFC1, RDH11, COX4I1, ARHGAP32, CERS4, IGLL5, KLK1, PTPRG, CC2D1A,
PPP1R3C, RICTOR, KIAA1614, LGALS9, BAZ2A, IL1R2, KDM1B, SLC9A1, RAN, DAAM1, WNT2, C4BPA, CD3D, ITPKC, NDEL1, HLF, TTI1, SLC18A3, RGL1, IL36G, IRF1, IGFBP6, CUL4A, CD47, CHGA,
MLYCD, MYL9, SIK2, CD3E, SIAH2, PSMA2, VCAM1, USP1, KIDINS220, PBK, PKLR, RUNX1, PTHLH, SLC5A2, CFHR3, PLCD4, SLC33A2, GNAL, METTL1, IRS4, AHSA1, WDR48, CDK1, EXTL3, ITGA5,
LOX, DNAJC10, FLCN, CCDC88A, TNNT2, GCGR, CD63, CCDC88B, EPS15L1, ANXA5, PCSK7, HNRNPA1, DGKK, ACTN1, CGB7, TLN1, EFEMP2, IGF1R, SGTB, PAWR, BRD4, ARF3, XAF1, STIP1, PTPN18,
MYLK4, PFKFB2, BDKRB1, CD79A, SRF, CSN3, HDAC6, ALDH1A3, WDR35, RYBP, CHI3L1, TRAF4, CYBB, DDX3X, ABCA2, NOS1AP, SSTR3, NOTCH2, KCNJ8, PSEN2, SERPINA12, FOXE1, RELB, PPP1R1A, CYP2J2,
CERS6, NR2F2, SDHA, MBTPS1, WNT10B, DNAAF11, NRCAM, GOT1, RRM2B, HSPB2, VPS39, SRGAP2, SCNN1A, PDX1, CD1C, IFT122, PYY, KIF20A, ESM1, GABRD, SLIT2, FOXF2, TLX2, CLDN1, ATP8B1,
SHC2, WNT9B, MELK, NRL, KRT8, C1QA, SPHK2, CDH13, ATXN1, NFIB, RASA4B, EDNRA, MYL4, B3GAT1, ZFYVE9, PTPRN, RASL10B, CEP55, CCL8, GPC1, ADAMTS5, YKT6, DNASE1, ACAN, PTPMT1,
NTHL1, SLC37A4, DKC1, CLCN3, TYMP, SLC39A7, KMT2B, ACP5, RANBP3, GFM1, OCM, ZBTB42, MT1B, CCNH, MAPK9, NRG2, FASLG, SOCS2, RIN1, NKX6-2, GFAP, FGD3, STXBP5L, ANKRD53, L1CAM,
CHUK, CHN1, PTPRM, MMP25, YEATS4, THRB, KHDRBS1, PNMA3, STAT1, PGC, NR1I2, ILK, DAAM2, JAK1, DDAH2, SEPTIN2, INHBC, KCNF1, AMHR2, NEU2, MYL12A, GLRA4, FKBP1B, PTGIS, FFAR1,
BMP4, NR3C1, IFIT2, SH3BP4, CHRM4, PLN, GGPS1, SSTR2, GSTM3, PSCA, NONO, ARCN1, NCOR2, EXOC3, BHLHA15, SFRP4, SMAD1, SNAP91, NCOR1, MS4A2, P4HB, PTPN5, PYCR3, TNN, CYP7B1,
KMT5A, RAB34, PDCD1, MLEC, IGHV3-11, CDC42, TOPORS, ASB13, SSTR1, MAU2, NFKB1, PRL, ITGAV, MAST1, C4B, ROBO4, TLR2, EIF2S3, RTN4RL2, FKBP10, GDF9, NFKBIA, SERPINH1, PPP2R5A, MOS,
PEAR1, SRGAP1, COL1A1, THBS1, RAP2A, FBN1, PROK1, SH3BP5, NOTCH4, PALLD, PSAP, HNRNPA3, ATP1A4, AGA, ATG4C, GPC2, CASP1, NR4A3, MAPK8, GPC6, PRDM2, CCL4L1, TPT1, STEAP4, LTBP4,
CD163, TBX21, CFD, ARL4D, CIP2A, NEFL, SERPINA5, PNKD, CREB3L1, ENTPD6, FKBP1A, ADM2, THBS2, PPP4C, FHOD1, TNFRSF6B, PSMA7, NOTCH2NLA, TK1, GNG8, RCBTB2, H4C15, S1PR3, GABRB2, MC2R,
OGN, OCM2, RASAL2, GLS2, VPS4A, MAFF, ACTA1, CHD8, ZMPSTE24, SLC25A5, DNTT, PTGS2, SCGB1D1, CYP2C9, CASP3, AIFM1, CRB3, TNNT3, SPTBN1, CD177, CEP250, CXCR6, FSCN1, MYF5, ANXA8L1,
AKTIP, ETV6, EPHA2, DUSP14, EPB41, ABCC4, RCOR1, LAT, GRAP2, CDK2, TFPI2, EDNRB, TBKBP1, FABP5, ACHE, NTN1, BECN1, ITGB1BP1, C3AR1, GYPA, KIF1A, KDM1A, INS, S100A12, DNMT3B,
MSI2, PDGFA, ZNF185, CDT1, MUC16, UBE2S, TCIM, RHEB, PICALM, CALN1, HSPB1, SYT11, GKN2, CWC22, LMNB1, GIT2, ITGB4, RABEP1, SHMT1, PBXIP1, PRKAG2, MPP2, SNCG, PFKFB3, MCF2L,
OCA2, EPHB6, HPRT1, LY96, RELN, PFKFB1, AQP5, PDXK, GAL, HAS2, CD70, MTMR1, UBQLN2, OBSCN, CTAG1A, ERF, WSB1, LAT2, PHF21A, RNASE2, IL37, PPM1D, CDKN1B, TRPV6, TTC28,
CUL4B, LIG1, NPAS2, RHEBL1, TLR6, PEX6, SNRPA, FOXE3, DNM1, TNFSF12, RPL10A, SPI1, SYNJ2, ITGB1, SLC27A6, RADIL, DLL3, EIF3H, PTPN2, PDLIM7, HOMER1, PTGER2, ZEB2, SPRED2, PRODH2,
AKR1C1, FHIT, NADK, MT4, MPP4, GDF7, KAT5, REL, FNTA, AWAT1, HIC1, SFRP2, HMGA2, SSTR5, CKB, CERS1, MYH8, TNNT1, MYOM2, GRHL2, WNT11, KCNJ1, F10, ERAL1, SHROOM2,
CNKSR3, HSF1, RAB13, GRID2IP, TEAD1, LAMTOR4, MYRF, PDCD4, PTK7, CYP3A4, CBY1, DPYSL3, JAK2, H4C16, POLB, AZU1, NEU3, PKN2, SF3A2, ALOX12, TSSK1B, CNOT9, USP32, SORBS2, SMAD2,
PLCH2, DSCAM, TIAL1, GAS1, TACC1, SRSF6, MCAM, CTAG1B, ING3, CLCF1, PAK4, UCK1, DDX53, EIF3A, FBXW5, ANKRD42, CELF2, SDC3, RAD23A, SGPP1, EZH2, GLRA1, PSKH2, TLE3, PGD,
TRIM23, TIGAR, CORT, ATP2A1, TNFRSF19, XRCC5, TCF3, IBTK, GRK7, IPCEF1, TRIM54, SSH1, NFKB2, DAND5, ADAM19, SH3KBP1, TAB3, GP9, MCM8, FNTB, MSH6, UTRN, IFNAR1, UBE2O, BAIAP2,
SLC7A5, GRIN3B, SNED1, CLCN7, DDX17, PKP1, ROCK2, PPP1R14A, CLASRP, KIF2A, SLC31A1, PPM1K, MGAT5, GRIA3, SMO, IL17RA, LTA4H, FGF10, RASL11A, GAST, NOX3, CAPN9, PPP6C, PTK2B, CIDEA,
CD180, HYAL2, CRK, SCO1, PSMB5, SRSF1, MTBP, CASP6, UQCRFS1, HSFX1, CERT1, CA4, ZBTB16, ELAC2, ARHGAP22, CLU, FKBP11, SLC37A3, IRS1, HHEX, UBR1, NID1, STX17, DERL1, AMPH,
ELF5, BAG5, GABBR2, LAPTM4B, LUM, BCAR3, PAK5, PPP2R5D, LGALS4, RTN4RL1, PTPN7, PRDX3, DTNA, ZFPM2, HTR3A, AGPAT3, FGF12, LHX1, LIMS1, PECAM1, PPL, UAP1L1, G3BP1, ATP2C1, EZR,
FOXP3, FUT8, CYP2D6, IL36A, GNB2, SYNJ1, CHEK2, EDIL3, MAP3K11, LRP1, NR4A1, LAG3, ACKR4, NEK6, CD38, MKRN2, FAP, AGR2, APLP1, TBP, AMBRA1, WFS1, MTRNR2L5, PDP2, TCF20,
MYO5A, SMN2, ECE1, USP19, GSTP1, MS4A1, TIA1, CXCL12, ARFGAP1, TNFSF15, PIK3R6, AJUBA, ZNF622, FMN1, FMN2, PTPN20, ANOS1, GAS6, DUSP12, ADGRB1, PDXP, PPARGC1A, U2AF1, SLC30A7, GRPR,
A1BG, NF2, CAB39, RHOD, ARAP3, BTG3, MAPRE3, MAT2A, CDH5, BHLHE40, LINGO1, IDH2, CNN1, CFLAR, DEGS1, LIMK2, PLEKHF2, PMCH, PTPN9, NEFM, MYO6, FGF2, SMARCC2, SKIL, PRR5,
CTRL, EYA2, UBC, AGT, PSMB9, PPIP5K1, PYGM, KIF18B, EIF2AK3, DACT1, PRKAA1, BAD, TRIM15, ZFP64, XRCC1, FGF3, BDKRB2, DAP3, ANGPTL2, GP1BA, CPT1B, PPP1R12C, LGR5, RRM2, FGF7,
RB1, HGFAC, PPP1R2, PPP2R2A, GHRL, CALM3, TSPAN8, SIAH1, PTPRF, ELP1, HPS4, TIRAP, PTAFR, IFNB1, RASD1, SGMS2, SOX17, HMBS, SIX5, TPBG, IL18, PRKCE, LSM1, CLEC7A, NTS,
ASPN, THBS4, CHRNG, RXRG, GRIN2A, LIN28A, PDGFD, BUB3, LSP1, SLC26A2, DNMT3A, IL23R, PPP2R1A, PTP4A3, SMURF2, VEGFA, SUMF1, TNFSF10, KIRREL3, ST13, LAMC2, INPP4B, FOXO4, IFNGR1, PRKACA,
MARCHF7, H1-0, ABCG2, ACO1, PLTP, SUPT20H, PLGLB1, MAPK10, ERCC1, COL17A1, FGFR2, EIF3CL, ANGPTL7, MDM4, BAZ1A, GNA11, TERF1, DPAGT1, MAPT, LRRC59, MT1G, GNLY, CBLC, FKTN, GNAI3,
TSSK2, OGA, TNKS, CGA, FSTL1, BCAR1, EZH1, JUP, PDHA1, CCT3, HPGDS, CASP9, DIABLO, ACSS2, MX2, FOXP1, ESPL1, RACK1, CTSD, MAP3K10, PLCB4, FEM1A, SOD3, TAL1, PDIA6,
NKX6-1, HSPA4, ANKRD46, STIL, CIITA, TPTE2, XIAP, RIOK1, PODXL, LOXL2, PSMD4, KIF14, ARHGAP10, E2F8, DTNB, CD40, HARS2, ZNF350, CRBN, CASQ1, CA1, WTIP, VAPB, ANP32A, E4F1,
RAB11FIP1, CAST, HOXA5, TRPV4, CHRD, PRKAR1B, NPL, MCU, CASP8, HCST, USP12, FBXL20, ZNF219, NFIL3, MEF2D, ADGRE5, PKDREJ, TYROBP, EWSR1, AIMP1, DIAPH2, PYDC1, APBB1IP, KIT, IMPDH1,
SPATA13, CMKLR1, GUSB, MPP7, DAD1, CD14, DLL4, ICAM1, LRRFIP1, GBF1, RRM1, PLEKHA3, TRPM7, GPR3, UGT1A6, SESN1, PPP1R10, RAD21, ZIC3, ANXA3, PLCD1, EIF5B, HSPA2, PCDH11X, CHAF1A,
CD5, RBSN, ARPC2, EIF2AK4, ARID2, GLI1, BCL11B, ALDH18A1, PDPK1, ANXA9, PROK2, PIK3IP1, MMP9, SEC24D, BLNK, CCR3, CACNA1B, ADORA1, TNFRSF8, MYBL2, CD8B, PLEKHG4, GDF5, ZBTB10, RNF41,
NDC80, GRHL3, VAC14, NCF4, THEM4, MMUT, ADCY1, KCNJ3, IFT88, DNAH5, POSTN, MAD1L1, CDC25A, MAP1LC3A, GALR2, CRHR1, CLDN3, CALR, OVOL3, STK33, SNX15, SLC11A1, TICAM1, SCN5A, BIN1,
IFNA17, ARHGEF6, VEZF1, RPL19, LIMS3, TUBA3D, PGLS, SMAD7, TAB2, FOXN1, H3C3, FZD8, ITGB6, ARHGAP25, CD37, TGFB2, MAPK8IP3, CCK, ASS1, CR2, MACC1, CGB3, HELZ2, GATA4, ACKR1,
GPX2, LILRB2, PTPRN2, ESS2, GALR3, ANKRD1, HRG, SSTR4, ARHGEF25, RPS4X, RHOJ, SPG7, CD48, CD68, CRAT, MPO, RAD51B, PTTG1, TCFL5, RPS5, SLC36A1, PTPN12, PIK3R5, UCHL1, RAB35,
GLP1R, STX8, TNFRSF10B, S100A7, BMPR2, OCRL, REXO2, GFI1, TPM4, ADCY5, STC2, GALC, SLC35A2, ASAH2, CXCL3, IL13, EVL, MYL6, SKAP2, PPP2R5E, HAP1, ZFP36L2, COL11A1, BCL3, ATF6B,
MTMR7, EXO1, MACF1, INHBE, BACH2, RIC8A, SARM1, RUNX1T1, BMP2, ZIC1, NDUFA1, TPX2, CD9, EIF5, BID, DERL2, H4C4, HSP90B1, SMARCC1, HMGB3, PRPF40A, PTK6, MMP7, ATN1, EIF1AX,
SLC3A2, PRMT1, NQO1, SLC17A5, AKAP5, TXN, PARP3, TRPC3, ZDHHC17, PRICKLE1, KLHL3, ALG2, MON2, TNFRSF10C, CTF1, DGAT2, TET2, PSENEN, ITPKA, SYNE1, CFL2, LTBP3, MT2A, HNMT, ANKRD44,
GPR119, UCN3, PLXND1, GEMIN6, BCL6, PTP4A2, MLN, HAX1, TOMM40, PHB1, CAPN14, SLC32A1, PMEPA1, ACKR3, ENAH, CASZ1, UCK2, ZBTB7A, ASL, NAMPT, MFN1, MAP1S, APOL4, SH3GL3, HPN,
EPS8L1, GREM2, CARTPT, SIK3, CENPB, HNRNPL, ZNF629, TRPA1, CAV1, RFX2, KIF2B, DNAAF1, ABCA4, AP2M1, NHEJ1, WDFY1, APOH, RTN4, SH2D1A, ASXL1, REEP5, THOC3, KLK4, SNAP23, PRKCZ,
H3C11, MTUS1, SEMA4G, ASB2, DHX37, CKM, SHBG, CKS2, ERH, CNTLN, ARPC1B, FOXG1, SOX5, ACTA2, ADD1, TCL1B, CDCA8, CD164, ESRRA, MPDZ, FOXL2, SLC35B2, ALDOA, FKBP8, PPRC1,
SMARCE1, PRKAG1, ATF7, DIS3, MAOB, REN, PROP1, DGKE, ECM1, RTL10, SYNPO, PRKCB, SYNRG, RBM8A, CDH2, PTCH1, SH3PXD2A, FZD6, INS-IGF2, CYP2A7, GPR161, FGFR1, INCENP, LGALS1, VAMP4,
PSMA6, CLSTN2, CCN3, ADRA2C, NDUFS1, TNFRSF18, DSTN, TXNIP, PAG1, SORL1, PKP4, G6PC1, ESCO2, IMMT, DIRAS3, TAF7L, YWHAG, PPP4R3B, DMAP1, GRK1, VAV1, PTGS1, RAB7A, LILRB1, TRIB3,
AURKC, EPB41L3, IPMK, FMNL3, STX2, CDC25C, KIF13B, DOK1, CDC73, PLD2, CRB2, RAB5A, EIF4E2, GGT1, ZNF804A, RLN2, KRIT1, APOM, PGRMC1, NFKBIZ, KIF1C, PITX2, TFRC, PDLIM4, RING1,
CAMK4, LPAR5, ETS2, DHFR, RHCE, DCAF11, AMBP, TNFRSF10D, CTDSPL, RPL26, FMNL1, PIK3CG, IRX2, RPS27A, SCT, SLC25A6, PAEP, PTEN, WDR5, VPS52, IFITM1, SIRT4, TAF4, BCLAF1, C5AR1,
CAMKK1, WNT5B, RBL2, LDB3, INSM1, PDE3B, NPM1, CSNK2A3, MMP11, LIPA, SOCS1, NDRG1, CXCL11, CCNC, SFRP1, NBR1, GNL3, OPRL1, MUC5AC, USP22, BRCA1, AFAP1L2, CCNG1, ABCC8, CFHR1,
RGS12, AMOTL1, CBLL1, CSNK2B, GTF2I, IFNL3, MYL5, ARHGEF15, PPM1N, TJP3, CX3CR1, NLRC4, SLC5A1, RABL2A, SMAD3, IL19, LAMTOR1, PACRG, MYLK3, LFNG, CKMT1B, WNT8A, RBBP4, TNFAIP3, SLURP1,
RPS6KA2, ARL14, CREB3L3, SERPINC1, CAPZB, PFKFB4, KIF22, MLLT3, ARL13B, TSSK3, FBL, TLR8, ZFX, FOXM1, EYS, CYP2E1, CCN5, DTNBP1, CTNND1, MRPL16, RANBP2, PDCD10, DUOX1, ADGRE1, SDHAF2,
POU5F1B, ACTL6B, PML, PSMB8, ADD2, RASD2, KRT19, BAMBI, S100B, TIMD4, TSHR, GHSR, A1BG-AS1, PARVA, TRIP13, RAB2B, AHCY, CD248, UCKL1, ERAS, SEMA5B, B4GALNT1, DNAH12, PLAU, SEMA6B,
DCAF1, AUTS2, CACNA1C, PPP1R13B, GRIN1, SCG2, CDC45, UBA1, PLK1, GRIK2, NTF4, SASH3, IL21, APOL2, TJP2, NEUROG1, HMGN5, KCNJ11, BAP1, ZNF44, GPD1L, STAP2, GPD2, SPTLC1, CCL19,
FLT4, FBXO15, F2R, HCAR2, IGF2BP3, RPS6KB2, AMY2A, TRIM2, FN1, CAPN5, RBPJ, PROCR, ASPSCR1, TOMM70, TUSC2, PMS2, ELMO2, MYH11, CCL16, STK24, IGFBP5, PPT1, CD274, MYCL, FOXK1,
FGF1, CCL26, DYNC1H1, PFN2, BMX, PLAT, HLA-B, ADM, ARRB1, KCNJ2, NLE1, IFNA2, RIT2, NPY1R, LCMT1, UBE2N, CD209, STXBP4, ING2, RASGRP4, NOX4, G6PD, CSF3, EPS8L2, ALOX15,
YIPF1, IHH, NPC2, KHDRBS2, GAPDHS, PSMD14, IRAK4, SLF1, C1QTNF9, CYP1A1, CA13, GMPR2, ZKSCAN7, NME1-NME2, PLA2G6, CDC37, GNB3, HSD3B1, SLC6A8, ROCK1, PHIP, RASSF1, GPD1, QKI, LRP8,
RBBP8, PPP1R3A, RHOBTB2, CIC, DDX20, RNF43, ACLY, NDUFB8, FCGR2B, USP13, CKMT1A, CDH17, AVP, XPO1, RBM19, TBX18, SDF4, RMC1, RPL32, SENP3, NR1H2, HOXA9, WNT9A, RECQL4, CDH3,
F7, GSTA1, MYF6, CLPB, DYNC1I2, ADCY7, RARRES2, IRF2, UBB, TESC, ATG12, BDNF, CALCRL, CAPN6, KRT17, CHRNE, ATXN2L, NXPH2, TRIM17, KIF3A, IL17RC, FOXP4, PHLDA3, RBM25, PIK3CB,
DOCK7, MINK1, SETD1B, APAF1, ABL1, GHR, H4C5, GADD45B, PSMC6, CDC27, MYH3, LINGO2, NPPC, OGG1, PRR5L, STAU1, KCNA5, CLIP1, UACA, ARHGAP44, EIF3F, KCNA3, SPHK1, TCIRG1, CD6,
IFIT1, FKBP6, ANKDD1B, MAFK, PDIA3, PSMB6, CBX5, ATOH1, RHOB, KIN, VIPR1, NR3C2, GPX6, SETD2, GIGYF2, TBCE, APOA1, H4C9, PARP1, CUBN, PNLIP, EEF1A1, STK32C, PACSIN2, PDZD7,
ST8SIA1, NPEPPS, RHOT2, PICK1, UBA52, POLI, PLXNC1, ACAP1, DUSP15, G0S2, RPS6KB1, CEACAM5, SEPTIN9, ALX4, SP1, PON1, BUB1, PTGES, GNG2, FANCI, RGS14, NBN, IRF9, CYP51A1, MT1A,
BHLHE41, SASH1, PPP1R15A, TBX5, STXBP1, RELA, TAOK3, SLPI, TTC3, CDKL4, GSTM4, PCDH8, EGR3, RRAGD, ACVRL1, DHRS7C, HDAC11, TGM2, SLC30A8, IGF2BP1, ALG1, EREG, COL6A2, LEPR, DDB2,
BLK, MAZ, IBSP, SAMHD1, CASR, GDF6, ADGRA2, NAB2, ARL11, YBX3, RBM17, TPCN2, PERP, USP11, TGFB1, SMAD5, SPART, ATM, PTGER4, NOL3, AICDA, ZNRF2, CCDC6, RASA2, SLC29A1,
MAPK14, LBX1, GSTA2, DRAM1, CASC3, LRIT3, PAH, ATXN1L, EVPL, TP63, GPR132, INSC, ITGA7, MOB1A, CD226, ARG2, ALG1L1P, RASA3, NPAS1, CCND1, PADI4, IRAK2, MET, ACVR2A, CHRM3,
BMP10, MMP8, GSTM2, STX1A, PIP, CHRM1, BCHE, GNG13, CREB1, GCH1, UQCRC1, PDE4A, ACSL3, HGS, SOCS7, KDM6B, CASP8AP2, CLEC10A, UBQLN1, DRD4, TP53RK, FOXP2, PAQR3, KIRREL2, MAGI3,
AXL, NDUFA9, CPPED1, ADPGK, SYNE2, LAMA4, IL7R, CES1, TRIO, SLC30A5, H2AC25, GPC5, NKX2-1, GMPR, BAG6, GCLC, ADCY9, MAP1LC3B, BMP6, SCGB1A1, BEX2, SRD5A1, TP53BP1, GJA1, RASGRP2,
ADRB2, FGFBP1, ADAR, GRM4, IGF2, FAM3B, DGKA, NDFIP1, NPS, POU2F1, CXXC1, CMPK1, IFT43, RUBCN, ABCC10, MLC1, DPYSL2, ANXA6, HPS5, ANO1, DCTN1, TNFRSF17, DCXR, ITLN1, MAOA,
RAB25, CYP7A1, IL31RA, SULF2, HSD17B6, UHRF1, SIVA1, KLF5, KCNH1, PRDM1, SOCS3, UVRAG, MFGE8, PRXL2A, EML1, IGHV3-15, DOK6, TMCC2, LPAR3, PTPRC, PI4K2A, HAS1, SPOCK1, COL14A1, RUVBL1,
NLGN1, SLC3A1, CDC5L, PRKDC, WNT1, IL15, F3, ATP2B2, HPD, P2RY13, EXOC4, GC, OPRK1, ELF4, SEMA7A, ACR, APOC3, WIPF1, PDE2A, BCL2, IL11, SELP, CARD10, PRRX1, TRIM32,
STK11, SPRED1, RCE1, HSP90AA1, ETV5, MYL6B, STK38L, HTRA1, SAG, PTPRR, PLXNB1, TRNAU1AP, CLK2, MINDY1, ITGB2, HOXD3, DIO2, CAD, NGDN, ELAVL2, DBN1, LDB2, AKR1C3, DDC, GPR39,
CBLIF, FGFRL1, TIPARP, PIR, ACTC1, PLP1, HEXIM1, FYB1, DUSP1, IGHV4-38-2, MT1H, PIK3CA, MECOM, IL1B, PDE5A, ADRA2B, PEPD, KLK3, MAT1A, MFF, MAGI2, RIT1, NLRP1, SENP1, EEF1G,
SIN3A, KLK2, CRKL, NRF1, MCHR1, PP2D1, SRGAP3, SEMA5A, P2RY1, NANOG, CBX7, GRB10, RIPK4, CSNK1G2, CD79B, PAX3, KLC2, CCNE2, CDH15, CEBPA, RESP18, STS, GPR32, RARB, SLC2A2,
MYLK, SUFU, HHIP, CIRBP, MSX2, NDRG4, INHA, ALPP, SERPINA4, SOCS5, LIMS2, ERG, CCKAR, IL22, IL16, POLR2F, DEDD, HSPH1, VCAN, CASKIN2, APOB, ABHD15, PPP1CC, CNOT2, INHBB,
SRD5A2, TTPA, ZP3, PLEC, EEF1A2, LDB1, MAP4, LANCL1, EDN3, MAP3K4, CDC16, DUSP29, PARG, IFNG, ABCD4, CSF2RA, GNRH2, PRKX, SMN1, PRKAB1, WT1, FFAR2, EHD3, INPP5A, SLC25A26,
PPP1R16A, GLI3, PMS1, APPL1, P2RX1, ATG4A, CA5A, LPAR2, ATF3, FOSB, IP6K3, TRPM8, TLR4, NGB, LDLRAP1, COL5A2, NEDD4L, HIF1A, FBXW11, CRIPTO, COPB1, GANAB, CAMK2D, ANGPTL4, HBE1,
AURKB, MCL1, FDFT1, STX6, PPP1R1B, PDS5B, CALB2, ARHGAP24, DNAL1, AMIGO2, USP15, TCEAL1, MYBL1, EGR1, IRF7, AIF1, BTLA, MB, STAT4, CALCR, LANCL2, JUNB, EPHX1, NPHP1, LETMD1,
POLDIP3, BFAR, MDC1, ATXN7, SOX4, VIM, CTSA, KIRREL1, EDA2R, BRF1, RHOT1, ERRFI1, PELP1, LHX2, TOM1, MCF2, HSPA1L, TUBB4A, PLCB3, NUS1, KRT5, ANKRD65, TPH1, H2BC1, FLT1,
PAFAH1B1, CTSB, NFATC2, AKR1C2, ABI3BP, TCP10L3, FGF20, C8B, HOXC8, SGTA, GDF3, CABS1, RAPGEF4, SIRT5, TMED10, ARPP19, DNMT3L, FOXA2, PLIN1, SIL1, ALK, ANXA7, PIM3, PLEKHG6, SPRR2A,
ANKHD1, TALDO1, ZFYVE1, IQGAP2, MYO1E, GLI2, NOD1, MEMO1, MLANA, PLA2G1B, ARHGAP35, GAP43, GNGT1, ARHGEF5, KIF18A, IP6K2, NRAS, ERC1, GALNT12, CSRP3, BRMS1, USP36, SMURF1, MYH13, H2BC18,
GRIP2, RAB4B, CENPA, PI4K2B, SUCLG1, PES1, IL1RAPL1, MSN, LTB4R, FMNL2, CARD11, MRC1, MAP1LC3C, BIRC3, PTPN14, GP6, E2F7, CUL3, PNCK, HMGB2, MEOX2, AHI1, PPP2R5B, KLRG1, ADAMTS3,
CD8A, PLA2G10, MTPN, GPC4, BHLHE22, CSNK1A1, GEM, RSPO3, PCSK5, PDGFC, RIPK1, DLC1, CHD1, LEFTY2, MTCP1, IL23A, TEK, SERPINB7, GRN, ITK, STK32A, KCMF1, MANF, SLC38A9, PKHD1,
CCR1, FERMT3, PID1, CR1, ST3GAL3, NUDC, CYP1B1, ACD, MCM3, RBX1, CD276, MPP3, GTPBP1, PDP1, ARHGAP15, SCTR, FOLR1, PSIP1, PTGES3, RAB42, TELO2, ID3, KDM5C, CFAP97, TG,
SERPINB5, RALGAPA2, UCN, KISS1, APOC2, FOXD3, ABCA1, GNE, KIFC1, PRKAR2B, SH3GL1, ACVR1, NRIP1, FAT1, TAC1, ELK4, PPIA, DIP2A, SLC36A4, PROM1, MUL1, REPIN1, ETNK1, ABCC1, GCK,
LIPE, NSMCE3, IL33R, HBS1L, SLC38A2, TSN, COL1A2, SCGB1D4, P2RY12, HEATR1, SIRT7, MFN2, LMOD1, B2M, SLA, PPP1CB, RASGRP1, FRAT1, NLRX1, CCNB1, TMEM132D, HSPB3, HES5, GABARAPL1, GNRHR,
RSPO2, IFIH1, PPM1F, HIF1AN, C5AR2, OTUD7B, DFFA, IL12RB1, RAB21, PRMT6, MEN1, TRAF5, MYCN, HCCS, FGF23, FGFR4, JAM3, HYAL1, ENDOG, YWHAZ, MT1HL1, FZR1, TOP1, MITF, LRP2,
MNT, KDELR2, TRH, CTSF, ZNF436, ANK1, CRABP1, ACOT1, WNT4, CYP2C19, PARD6G, ARHGAP29, BAAT, LRRC15, EPS8L3, GRB14, NR2E1, GNRH1, MAPK6, ADCY10, IL2RG, NME2, ELSPBP1, AGK, ZNF141,
PARD6B, AGXT, SLC16A3, RETNLB, TBC1D1, SH2D2A, YAP1, SH3RF1, RAB7B, EIF4G3, MAPKAPK3, ARSL, P2RY6, NR1H3, TNFSF13, SLC2A9, BTRC, NR2F1, RAC3, NF1, PPP1CA, KLRD1, H2BC21, CALCOCO2, HES3,
MC4R, KLF4, HTR1A, SEMA3B, PPP2R3B, PHC2, ZNF135, IQGAP3, LTBP1, MYL12B, SQLE, PRG2, PRKN, C1GALT1, S1PR1, WIPI1, EARS2, ADCY3, CAPN15, TIMM8B, MAG, HDAC2, LYRM1, HSPE1, CHKB,
PDK4, MYL3, ADIPOR1, HSPA6, RAB8A, ANXA2, NOXA1, SETBP1, MSI1, GJB2, CHPT1, KAT2A, IGFBP3, FZD1, PVR, ATG16L1, CTNNA3, MAP4K4, XDH, EIF4EBP1, MAF1, TLR7, DOCK8, PRKD1, MADD,
CXCL10, SCN2A, EIF3C, DCSTAMP, DENND1A, KCNJ15, GPAM, PIK3CD, MKNK2, PLA2G4A, ARFIP2, SETD7, HNRNPU, FGA, IPO7, EIF2S1, ACSBG1, NECTIN3, VPS35, STARD8, HACE1, CD58, MXD1, MYT1, IQSEC1,
EIF4A2, SPON1, COX8A, CREB3, CNTRL, MTMR3, TNFRSF13C, RAPGEF2, CCL11, H3-3B, KSR1, ST8SIA4, GPI, ASAH1, DCAF7, APLN, SPDEF, PAX7, KDR, ADAM17, KIF3C, NPRL3, WNT5A, MMP3, NNMT,
CD1A, CCL20, HCRTR1, GALR1, EIF4A3, ANGPTL6, NFIX, TSC2, PIAS2, PRNP, ANXA1, GJB6, STAT2, RHOF, EIF4B, NOX5, SNX6, PPP2R3A, TWIST1, RHD, PMAIP1, SH2D3A, CXCL8, USP7, FGR,
LMX1B, NR0B2, PELI3, SLC4A2, THY1, RAPH1, SERPINB2, HOMER2, FIS1, FGF18, EPHB3, ABCA5, MCM4, ICMT, LRIG2, RPE, DPT, NTSR1, USP6NL, FZD2, MSTN, SCAP, SPAM1, CYLD, HLA-C,
NCK2, JAK3, HMGCS2, IVD, FBXO25, DUSP3, FGF16, FXYD5, ARL6, IER3, SUMO2, SRP19, FKBP2, ACVR1B, TPD52, TFEB, CCL25, APBB1, NUMA1, UGCG, SIRPA, CCL22, TAMALIN, TBC1D2, TRAF6,
SELPLG, GPX8, PLXNA1, SDCBP, XPOT, TNS1, SOAT1, RCAN1, PHLDA2, INPP5F, PALS1, ABCC9, RET, KLF6, HIF3A, PDK1, TRIM3, RRAGB, AMY2B, MAP2K6, SOD1, IL1R1, PIK3C2A, CLASP2, CDC42EP4,
ITGA10, CYBA, DDX21, HSD3B2, NFIC, USP6, SMARCD3, FSHR, ALCAM, DHDDS, MPP1, TNRC6A, CTNND2, KCNAB2, LRIG3, GPR37, POLR1C, SERPINA3, CIART, CPE, SLC25A19, FGF4, LONRF2, SLC49A4, SLC67A1,
STK39, AMOT, CCL21, ERO1A, S100A11, SUMO1, MAPK4, IGDCC3, CNOT1, CTDSP2, MTDH, OPCML, CYP26A1, GAS2, KLHL27, STAR, CXCR5, SLC38A5, PRKACG, ACACB, PASK, GPX7, SMPD2, GSKIP, TTN,
ZMYM4, ARHGAP17, DOCK4, RYR2, GABARAP, UXS1, KLRF1, TWNK, PRKACB, RUNX2, FCER1A, GPX5, PTPRH, KIF5B, ANXA13, PAK2, HSD11B1, EPN1, ABCB6, PCSK4, CHD3, UBE2C, DYRK3, CREB5, PTTG1IP,
GABPB1, KCNB1, USP28, H4C14, C5, HSF2, TAOK2, NOP53, OAS1, ALOX5, ATP2A2, PHKG2, RPL10, ABCG5, PMEL, GPS1, MEAK7, BIRC6, PKN3, TRIM44, MYO15A, PPP2R5C, TOLLIP, PDE6B, S100A6,
PACSIN3, GGA3, F2, GRB7, RANBP9, CCNA1, RALGPS1, SPP1, AHR, PI3, ELN, MMP17, NAP1L1, GBA2, LLGL1, MYH1, ERBB4, DRD3, ARL8B, MPST, FDPS, DEFB103B, HNRNPH1, CLOCK, CNTFR,
ABLIM1, INSRR, SFRP5, STX3, TNFSF9, INVS, HUWE1, SETDB1, NEB, ZFAND5, NCAN, TOP2A, PSMD1, JADE1, EIF5A2, ALDH3A1, MAP4K5, LAMA2, PANX3, TAF6L, EXOC2, PRF1, LILRB3, VDR, SSH3
